Gene list: PMC1876599__F3
Species: Homo sapiens
Database: Harmonizome dataset PFOCR Pathway Figure Associations 2024
Description: Functional and biological properties of the nuclear receptor coregulator PELP1/MNAR (Pathway Figure Optical Character Recognition, )
Study: PMC1876599
Link: https://pfocr.wikipathways.org/figures/PMC1876599__F3.html
Set type: pathway
Association: protein-pathway associations extracted from figures in published literature
Measurement: association by literature curation

Genes (11):
AR BCAS2 RAF1 SUMO2 GPT FHL2 GRB2 MTA1 HDAC2 STAT3 PELP1
